Transcription factor: ZFPM1 (zinc finger protein, FOG family member 1)
Species: Homo sapiens
Database: ChEA3 tissue library, osteoblast
Content: genes co-expressed with the factor in samples of this tissue

Co-expressed genes (299):
GRAMD1A, ZNF703, RPL36A-HNRNPH2, TRABD, RP11-1035H13.3, AC234582.2, NIPAL4, UBALD1, HOXC12, NECTIN2, NR2F6, GRIN2D, SLC22A17, TRIP10, CTD-2576F9.1, PARP4P2, FBXL12, MTA1, SALL1, EBF4, CTU1, COL7A1, MGAT1, TRIP6, IRF2BPL,
SOCS1, RAB11B, EEF1A1P4, AGRN, REXO1, BICRA, SERPINH1P1, NELFA, ZNF444, ZNF775, CHST7, ZCCHC3, SLC5A2, CEBPB, RNASEK-C17orf49, CHKB-CPT1B, TNIP2, CSNK1G2, TTYH3, ZNF865, ZNF579, CITED4, OGFR, SIX5, TMUB1,
MYPOP, SCAF1, CBX8, SIRPAP1, ARAP3, UBE2J2, PCDH8P1, INO80E, ADCK5, TMEM259, SH3BP2, CTD-2410N18.5, FZD2, FOXF1, ANO4, TBX3, ABHD17A, ADGRA2, EGLN2, CBARP, SNX19P2, EVA1B, SOX12, ZC3H3, CTD-2545G14.7,
BLOC1S4, SCRIB, ECE1, DNM1, CTC-260F20.3, MGRN1, CNN2P1, TBX5, PRR5, APBA3, LRRC24, RPL3P2, TGFBR3L, TOR4A, HSPB1, RP11-329A14.1, LYPD3, TFAP2A, SSBP4, AC018738.2, CHRM2, SFRP1, WASH7P, TBX4, OLFM4,
ATG4B, PTK7, SIRT6, TSC22D4, LRRC47, TPRA1, CDC42EP4, CSNK1D, PIM3, S1PR3, SYDE1, EEF1A1P10, TCIM, GSTT2, PCDH8, PPP1R12C, RABAC1, SLC39A1, AMN, PRR12, METRN, TMEM132A, FBRSL1, BCAR1, HYAL2,
ATXN7L2, DLG4, SUCLA2P1, PRICKLE3, F10, PPP1R35, EIF3CL, EIF4BP2, TUSC1, GYG1P3, ITM2C, PAX3, EEF1A1P12, PSG9, CTBP1, IL32, GPAA1P2, ZC3H4, POR, CSNK1E, FBXO46, ISL1, ARID3A, TOR2A, SIN3B,
MAGEC2, WFS1, DUS1L, STK24P1, PBX2, ARHGEF25, RP11-564A8.4, PMS2P7, ATP5F1EP2, OAF, TERT, CPXM2, RP11-461G12.2, RP11-691N7.6, TYMP, CLIC6, POLR3E, ZNF710, TMEM121, CPSF1, BMF, TRHDE, CIMAP1B, FBXL19, JUND,
RP11-78F17.3, GOT2P3, CACTIN, DAB1, S1PR2, STARD3, ZNRF2P1, RP11-169K16.8, ZNF536, CCDC61, RP4-725G10.3, RING1, CCDC102A, RBPMS, SLC75A1, CSF3, ISL2, LDB1, CNNM1, IER5, SNCG, TWIST2, MAGEL2, CSPG4P5, RP11-162P23.2,
TLNRD1, RPL13P2, MEIS3, IQCJ-SCHIP1, E2F4, PSG10P, TRNP1, GLRXP3, MAMDC2, OBSCN, LMTK3, RP11-170M17.2, SLC25A28, TBX2, FAM167A, PNPLA2, TWIST1, ROM1, CTD-2086L14.1, AC104534.3, ACVRL1, C1QTNF4, TBKBP1, TIGD5, TMEM161A,
GJD3, RP11-114H7.1, NKX6-2, CTD-2073O6.1, GYPC, TMEM25, PRR14, MEIS1, RANBP3, RP4-612B15.2, PIAS4, TNFRSF10C, CTA-351J1.1, RTN2, GRK5, GPX1P2, AC098831.4, TRAF7, PISD, RP13-88F20.1, MTND4P12, EEF1A1P14, SPRY1, AC069368.3, MAB21L1,
BTBD2, CFAP126, GBGT1, ZNF414, TAPBP, HSP90AA6P, CAPN10, YJU2B, COL27A1, BCRP1, BATF2, TRMT2A, HOXD12, STRA6, BCAT2, HNRNPA1P69, FBN2, TLE1, AEBP1, ADAMTS7P1, OTULINL, FOXF2, SAFB2, SLC12A9, ARMC12,
SSTR1, ZNF282, ADCY3, ENTREP3, INTS15, SIM1, SPSB3, MIR1915HG, XPC, EIF2S2P4, HIC1, FAM162B, IL4I1, TECPR2, ARRDC1, RSPO4, SHC3, PGS1, ALDH1A1, NYAP1, PLEKHH3, SBNO2, CTC-360G5.8, ADAT3
